# hsa-miR-3679-5p

Organism: Homo sapiens
Source: Harmonizome dataset TargetScan Predicted Conserved microRNA Targets
Set type: microRNA
Association: target gene-microRNA associations predicted using conserved miRNA seed sequences
Measurement: association by computational motif search

Genes (99):
ZNF771, CCDC50, SLC46A3, AHNAK, COPS3, ITGA1, PBXIP1, TMF1, GMCL1, UVRAG, CCDC30, UROD, KRIT1, CCDC121, HINFP, TTC39C, ZMAT3, DMXL1, MLLT6, CLASP2, SH3TC2, PPP2R2A, ASB12, FOXM1, SGCD,
HES5, C11orf58, SLC44A5, WNK3, TMEM182, GATA2, ADO, HOXC10, RETREG2, FXR2, IL23A, YAF2, SLCO3A1, PRDM11, GOLT1B, BAZ2B, PRRC2C, IDE, KIAA0408, HAPSTR1, SLC16A2, ATN1, TSHZ2, ABAT, RUNX1T1,
ESRP1, NKAIN2, KLHDC8B, JAZF1, DCUN1D1, CALU, PAX6, DDX3X, FBXO45, CD93, MED13, XK, PTPN1, RRAGD, CBFA2T3, CUX1, EPHA8, PPP2R3A, TAOK2, TRIM44, BRWD3, TRPS1, CELF2, MAP3K3, MAPK14,
CPM, RETREG3, FOXP1, CCM2L, UTP25, CCDC120, PURB, NRK, TRIQK, SOBP, MTCL3, TECPR2, ITPRIPL2, TMOD2, LUZP1, SLC6A17, POU2F1, CCND2, UBN2, KDM7A, SLC25A53, SBNO1, GRM5, CNOT6L

Link: http://www.targetscan.org/cgi-bin/targetscan/vert_70/targetscan.cgi?mirg=hsa-miR-3679-5p
